# pre-mRNA intronic binding (GO:0097157)

Organism: Homo sapiens
Source: miEAA, GO Annotations indirect mature

microRNAs (203):
hsa-miR-106a-5p, hsa-miR-924, hsa-miR-520b-3p, hsa-miR-3613-5p, hsa-miR-532-3p, hsa-miR-130a-3p, hsa-miR-587, hsa-miR-124-5p, hsa-miR-4282, hsa-miR-4295, hsa-miR-148a-5p, hsa-miR-7152-5p, hsa-miR-520h, hsa-miR-593-3p, hsa-miR-4255, hsa-miR-4471, hsa-miR-603, hsa-let-7b-5p, hsa-miR-4760-3p, hsa-miR-6792-5p, hsa-miR-106b-5p, hsa-miR-3666, hsa-miR-4420, hsa-miR-376c-3p, hsa-miR-192-5p,
hsa-miR-4659b-3p, hsa-miR-4670-3p, hsa-miR-23b-3p, hsa-miR-17-5p, hsa-miR-519d-3p, hsa-miR-5000-5p, hsa-miR-4768-5p, hsa-miR-6506-5p, hsa-miR-8059, hsa-miR-20a-5p, hsa-miR-526b-5p, hsa-miR-627-5p, hsa-miR-5003-3p, hsa-miR-6833-3p, hsa-miR-4793-5p, hsa-miR-19b-3p, hsa-miR-4659a-3p, hsa-miR-619-3p, hsa-miR-26a-2-3p, hsa-miR-5589-5p, hsa-miR-6749-3p, hsa-miR-579-3p, hsa-miR-6824-3p, hsa-miR-518c-5p, hsa-miR-4688,
hsa-miR-301b-3p, hsa-miR-16-5p, hsa-miR-6720-5p, hsa-miR-3180-5p, hsa-miR-196a-5p, hsa-miR-6877-3p, hsa-miR-381-3p, hsa-miR-885-5p, hsa-miR-7151-3p, hsa-miR-193b-3p, hsa-miR-302c-3p, hsa-miR-10a-5p, hsa-miR-3192-5p, hsa-miR-4707-5p, hsa-miR-629-3p, hsa-miR-4802-3p, hsa-miR-138-1-3p, hsa-miR-5089-5p, hsa-miR-6817-3p, hsa-miR-520c-3p, hsa-miR-4672, hsa-miR-3142, hsa-miR-875-5p, hsa-miR-597-5p, hsa-miR-409-3p,
hsa-miR-6512-3p, hsa-miR-372-3p, hsa-miR-4738-5p, hsa-miR-484, hsa-miR-3191-5p, hsa-miR-4665-3p, hsa-miR-520e-3p, hsa-miR-545-5p, hsa-miR-6754-3p, hsa-miR-8058, hsa-miR-204-3p, hsa-miR-1245b-5p, hsa-miR-124-3p, hsa-miR-490-3p, hsa-miR-186-5p, hsa-miR-4764-5p, hsa-miR-1292-5p, hsa-miR-6721-5p, hsa-miR-4639-3p, hsa-miR-190a-3p, hsa-miR-197-3p, hsa-miR-25-3p, hsa-miR-619-5p, hsa-miR-4719, hsa-miR-181b-2-3p,
hsa-miR-519a-3p, hsa-miR-326, hsa-miR-548az-5p, hsa-miR-4503, hsa-miR-511-3p, hsa-miR-128-3p, hsa-miR-5680, hsa-miR-302e, hsa-miR-519b-3p, hsa-let-7e-5p, hsa-let-7c-5p, hsa-miR-466, hsa-miR-10b-5p, hsa-miR-501-5p, hsa-miR-4438, hsa-miR-6854-3p, hsa-miR-6778-3p, hsa-miR-653-3p, hsa-miR-149-5p, hsa-miR-4279, hsa-miR-205-3p, hsa-miR-1234-3p, hsa-miR-93-5p, hsa-miR-4714-3p, hsa-miR-324-5p,
hsa-miR-412-3p, hsa-miR-20b-5p, hsa-miR-138-2-3p, hsa-miR-519c-3p, hsa-miR-6819-3p, hsa-miR-5696, hsa-miR-93-3p, hsa-miR-6764-3p, hsa-miR-4307, hsa-miR-520g-3p, hsa-miR-218-5p, hsa-miR-26a-1-3p, hsa-miR-3074-5p, hsa-miR-5196-3p, hsa-miR-548t-5p, hsa-miR-4314, hsa-miR-512-3p, hsa-miR-4646-5p, hsa-miR-7108-3p, hsa-miR-328-3p, hsa-miR-183-5p, hsa-miR-526b-3p, hsa-miR-26b-5p, hsa-miR-7107-5p, hsa-miR-150-5p,
hsa-miR-877-3p, hsa-miR-330-5p, hsa-miR-6875-3p, hsa-miR-302a-3p, hsa-miR-8485, hsa-miR-29a-5p, hsa-miR-19a-3p, hsa-miR-5009-3p, hsa-miR-1295b-3p, hsa-miR-520d-3p, hsa-miR-3908, hsa-miR-664b-3p, hsa-miR-942-3p, hsa-miR-4301, hsa-miR-27b-3p, hsa-miR-410-3p, hsa-miR-373-3p, hsa-miR-4731-5p, hsa-miR-362-3p, hsa-miR-3168, hsa-miR-6837-3p, hsa-miR-3941, hsa-miR-92a-3p, hsa-miR-329-3p, hsa-miR-296-3p,
hsa-miR-186-3p, hsa-miR-302b-3p, hsa-miR-4789-3p, hsa-miR-361-5p, hsa-miR-615-3p, hsa-miR-520a-3p, hsa-miR-6504-3p, hsa-miR-454-3p, hsa-miR-592, hsa-miR-301a-3p, hsa-miR-130b-3p, hsa-miR-5009-5p, hsa-miR-6845-3p, hsa-miR-3156-3p, hsa-miR-181b-3p, hsa-miR-578, hsa-miR-1976, hsa-miR-6809-3p, hsa-miR-6743-5p, hsa-miR-140-5p, hsa-miR-6873-3p, hsa-miR-6794-3p, hsa-miR-7110-3p, hsa-miR-7109-3p, hsa-miR-302d-3p,
hsa-miR-627-3p, hsa-miR-3124-3p, hsa-miR-3144-3p
